abnormal hypaxial muscle morphology
Mus musculus, Mouse Genome Informatics, Mammalian Phenotype annotations of single-gene genotypes

any structural anomaly of the muscles derived from the lateral myotome and lateral portion of the dermomyotome; these include the thoracic intercostal and abdominal muscles, limb muscles and superficial back muscles, as well as the diaphragm and the tip of the tongue

Identifier: MP:0003358
Parent terms: is a abnormal skeletal muscle morphology
Child terms with annotated genes: abnormal diaphragm morphology (83); abnormal intercostal muscle morphology (13); abnormal pectoral muscle morphology (3); hypaxial muscle hypoplasia (2); absent hypaxial muscle (2); abnormal limb muscle morphology (76)

Genes whose perturbation gives this phenotype (4):
- Rnd3 (Rho family GTPase 3): Rnd3<Gt(OST364657)Lex>/Rnd3<Gt(OST364657)Lex> PMID:21552537
- Lmna (lamin A): Lmna<tm1Gbon>/Lmna<tm1Gbon> PMID:15548545
- Ret (ret proto-oncogene): Ret<tm2.1Heno>/Ret<tm2.1Heno> PMID:18305247; Ret<tm1Heno>/Ret<tm1Heno> PMID:18305247; Ret<tm12(RET)Jmi>/Ret<tm12(RET)Jmi> PMID:18305247; 1 more
- Six1 (sine oculis-related homeobox 1): Six1<tm1Mair>/Six1<tm1Mair> PMID:12668636; Six1<tm1Rsd>/Six1<tm1Rsd> PMID:14628042; Six1<tm1Mair>/Six1<tm1Mair> PMID:12834866

Further genes annotated to more specific terms (143):
Adam19, Ank1, Ano5, Apobec2, Asnsd1, Atp2a1, b2b1528Clo, b2b2140Clo, b2b370Clo, B9d2, Barx2, Cacna1s, Capn3, Cd163, Chat, Chchd10, Chrng, Chtop, Clip3, Cmya5, Col12a1, Col13a1, Col6a1, Cox7a2l, Des,
Dhtkd1, Dmd, Dnajb4, Dnase2a, Dock1, Ecel1, Ednrb, Efemp2, Emd, Fbn1, Fgf10, Fgfrl1, Fkrp, Flnc, Foxh1, Foxj3, Frem1, Frem2, Fst, Fuz, Gab1, Gars1, Gas7, Gata4, H6pd,
Hacd1, Hadha, Hif1an, Hlx, Hnrnpa1, Hottip, Hoxb4, hpld, Ifrd1, Igfbp3, Ighmbp2, Ilf3, Inhba, Inhbb, Itga7, Kbtbd13, Kif7, Kl, Klhl31, Klhl41, Ky, Lamc1, Large1, Lbx1, Lmnb1,
Lncpint, Lox, Lrp1, Mapt, Mb, Meox2, Met, Mmp9, Mnx1, Morc2a, Mstn, Mtm1, Musk, Mybpc2, Mycbp2, Myf6, Myh10, Mymx, Myof, Myog, Myoz1, Myt1, Nfatc3, Nmnat2, Nrg1,
Pax3, Pax7, Pax9, Pbx1, Pbx4, Pdgfra, Plin1, Pls3, Ppargc1a, R3hdml, Robo4, Rps6kb1, Ryr1, Sacs, Selenon, Sgca, Sgcb, Sgcg, Sh3pxd2a, Slc4a4, Slit3, Snap25, Sox7, Sspn, Ssr2,
Stac3, Stim1, Syisl, Tars3, Tcf15, Tgfb1, Tmem182, Tnnt3, Trim55, Trim63, Ttn, Wdr35, Wfikkn1, Wfikkn2, Wt1, Zfp106, Zfpm2, Zmynd11
